Organism: Rattus norvegicus
Source: Gene Ontology annotations
Aspect: biological process
Evidence codes: IEA electronic annotation; ISO sequence orthology

Genes annotated directly (4):
- Ccdc66 (coiled-coil domain containing 66): involved in, ISO
- Cdk1 (cyclin-dependent kinase 1): involved in, IEA; ISO
- Setd2 (SET domain containing 2, histone lysine methyltransferase): involved in, IEA; ISO
- Tacc3 (transforming, acidic coiled-coil containing protein 3): involved in, ISO

Further genes annotated to more specific terms (127):
- Aaas (aladin WD repeat nucleoporin)
- Abraxas1 (abraxas 1, BRCA1 A complex subunit)
- Abraxas2 (abraxas 2, BRISC complex subunit)
- Afg2b (AAA ATPase AFG2B)
- Arhgef10 (Rho guanine nucleotide exchange factor 10)
- Arhgef2 (Rho/Rac guanine nucleotide exchange factor 2)
- Aurka (aurora kinase A)
- Aurkb (aurora kinase B)
- Aurkc (aurora kinase C)
- Bccip (BRCA2 and CDKN1A interacting protein)
- Birc5 (baculoviral IAP repeat-containing 5)
- Ccdc61 (coiled-coil domain containing 61)
- Ccnb1 (cyclin B1)
- Cdc20 (cell division cycle 20)
- Cdk5rap2 (CDK5 regulatory subunit associated protein 2)
- Cdkl5 (cyclin-dependent kinase-like 5)
- Cenpa (centromere protein A)
- Cenpe (centromere protein E)
- Cenph (centromere protein H)
- Cep126 (centrosomal protein 126)
- Cep192 (centrosomal protein 192)
- Cep57 (centrosomal protein 57)
- Cep57l1 (centrosomal protein 57-like 1)
- Cfap100 (cilia and flagella associated protein 100)
- Chek2 (checkpoint kinase 2)
- Ckap2l (cytoskeleton associated protein 2-like)
- Ckap5 (cytoskeleton associated protein 5)
- Clasp1 (cytoplasmic linker associated protein 1)
- Clasp2 (cytoplasmic linker associated protein 2)
- Cltc (clathrin heavy chain)
- Dctn1 (dynactin subunit 1)
- Dctn2 (dynactin subunit 2)
- Dctn6 (dynactin subunit 6)
- Dync1h1 (dynein cytoplasmic 1 heavy chain 1)
- Dynlt1 (dynein light chain Tctex-type 1)
- Efhc1 (EF-hand domain containing 1)
- Eml1 (EMAP like 1)
- Enkd1 (enkurin domain containing 1)
- Fam110a (family with sequence similarity 110, member A)
- Fgf10 (fibroblast growth factor 10)
- Flna (filamin A)
- Gja1 (gap junction protein, alpha 1)
- Golga2 (golgin A2)
- Gpsm1 (G-protein signaling modulator 1)
- Gpsm2 (G-protein signaling modulator 2)
- Hdac3 (histone deacetylase 3)
- Htt (huntingtin)
- Ilk (integrin-linked kinase)
- Inppl1 (inositol polyphosphate phosphatase-like 1)
- Ints13 (integrator complex subunit 13)
- Itgb1 (integrin subunit beta 1)
- Kansl1 (KAT8 regulatory NSL complex subunit 1)
- Kansl3 (KAT8 regulatory NSL complex subunit 3)
- Kat5 (lysine acetyltransferase 5)
- Khdc3 (KH domain containing 3, subcortical maternal complex member)
- Kif11 (kinesin family member 11)
- Kif15 (kinesin family member 15)
- Kif23 (kinesin family member 23)
- Kif2a (kinesin family member 2A)
- Kif3b (kinesin family member 3B)
- Kif4a (kinesin family member 4A)
- Kifc1 (kinesin family member C1)
- Kpnb1 (karyopherin subunit beta 1)
- Lsm14a (LSM14A mRNA processing body assembly factor)
- Map10 (microtubule-associated protein 10)
- Map1s (microtubule-associated protein 1S)
- Map4 (microtubule-associated protein 4)
- Map9 (microtubule-associated protein 9)
- Mapre1 (microtubule-associated protein, RP/EB family, member 1)
- Mcph1 (microcephalin 1)
- Misp (mitotic spindle positioning)
- Mybl2 (MYB proto-oncogene like 2)
- Mzt1 (mitotic spindle organizing protein 1)
- Ndc80 (NDC80 kinetochore complex component)
- Nde1 (nudE neurodevelopment protein 1)
- Ndel1 (nudE neurodevelopment protein 1-like 1)
- Nek2 (NIMA-related kinase 2)
- Nin (ninein)
- Nsfl1c (NSFL1 cofactor)
- Nudc (nuclear distribution C, dynein complex regulator)
- Nuf2 (NUF2 component of NDC80 kinetochore complex)
- Numa1 (nuclear mitotic apparatus protein 1)
- Nusap1 (nucleolar and spindle associated protein 1)
- Pafah1b1 (platelet-activating factor acetylhydrolase 1b, regulatory subunit 1)
- Pax6 (paired box 6)
- Pcnt (pericentrin)
- Pibf1 (progesterone immunomodulatory binding factor 1)
- Pkhd1 (PKHD1 ciliary IPT domain containing fibrocystin/polyductin)
- Plk1 (polo-like kinase 1)
- Plk2 (polo-like kinase 2)
- Plk3 (polo-like kinase 3)
- Poc1a (POC1 centriolar protein A)
- Poldip2 (DNA polymerase delta interacting protein 2)
- Prc1 (protein regulator of cytokinesis 1)
- Prickle1 (prickle planar cell polarity protein 1)
- Rab11a (RAB11a, member RAS oncogene family)
- Racgap1 (Rac GTPase-activating protein 1)
- Rangrf (RAN guanine nucleotide release factor)
- Rcc1 (regulator of chromosome condensation 1)
- Rhoa (ras homolog family member A)
- Sapcd2 (suppressor APC domain containing 2)
- Sbds (Sbds, ribosome maturation factor)
- Smc1a (structural maintenance of chromosomes 1A)
- Smc3 (structural maintenance of chromosomes 3)
- Spast (spastin)
- Spc25 (SPC25 component of NDC80 kinetochore complex)
- Spdl1 (spindle apparatus coiled-coil protein 1)
- Spice1 (spindle and centriole associated protein 1)
- Spry1 (sprouty RTK signaling antagonist 1)
- Spry2 (sprouty RTK signaling antagonist 2)
- Stag1 (STAG1 cohesin complex component)
- Stag2 (STAG2 cohesin complex component)
- Stil (STIL, centriolar assembly protein)
- Stmn1 (stathmin 1)
- Tacc1 (transforming, acidic coiled-coil containing protein 1)
- Tacc2 (transforming, acidic coiled-coil containing protein 2)
- Tbce (tubulin folding cofactor E)
- Tpx2 (TPX2, microtubule nucleation factor)
- Tubg1 (tubulin, gamma 1)
- Tubg2 (tubulin, gamma 2)
- Ubxn2b (UBX domain protein 2B)
- Uhrf1 (ubiquitin-like with PHD and ring finger domains 1)
- Vcp (valosin-containing protein)
- Wdr62 (WD repeat domain 62)
- Wrap73 (WD repeat containing, antisense to TP73)
- Zfp207 (zinc finger protein 207)
- Zw10 (zw10 kinetochore protein)

GO term: microtubule cytoskeleton organization involved in mitosis
Any microtubule cytoskeleton organization that is involved in mitosis.
Identifier: GO:1902850
Synonyms: microtubule cytoskeleton organisation involved in mitosis; microtubule dynamics involved in mitosis
Parent terms: is a microtubule cytoskeleton organization; is a mitotic cell cycle process
Child terms with annotated genes: mitotic spindle organization (99); establishment of mitotic spindle localization (38)
